GOBP_HINDBRAIN_RADIAL_GLIA_GUIDED_CELL_MIGRATION
Homo sapiens, MSigDB 2026.2.Hs, GO biological process

hindbrain radial glia guided cell migration

Exact source: GO:0021932

Members (5):
ARL13B, CEND1, ATP1B2, FLNA, CTNNA2
